KIR3DS1 (Homo sapiens): relations recorded in curated interaction databases

KIR3DS1 interacts with ALOX12B (IntAct/BioGRID) [PMID 26186194, 28514442, 33961781]; B2M (IntAct) [PMID 27649529]; CALML3 (IntAct/BioGRID) [PMID 26186194, 28514442, 33961781]; CALML5 (IntAct/BioGRID) [PMID 26186194, 28514442, 33961781]; COL1A1 (BioGRID) [PMID 33961781]; CPA4 (BioGRID) [PMID 33961781]; CTSV (IntAct/BioGRID) [PMID 26186194, 28514442, 33961781]; DSP (BioGRID) [PMID 33961781]; FLG (IntAct/BioGRID) [PMID 26186194, 28514442, 33961781]; GM2A (IntAct/BioGRID) [PMID 26186194, 28514442, 33961781]; HLA-A (IntAct) [PMID 27649529]; HLA-B (IntAct/HPRD) [PMID 12134147, 25740999, 27649529]; HLA-C (IntAct) [PMID 27649529]; HLA-F (IntAct) [PMID 27455421, 27649529]; IGKC (IntAct) [PMID 25740999]; IL36G (IntAct/BioGRID) [PMID 26186194, 28514442, 33961781]; IVL (IntAct/BioGRID) [PMID 26186194, 28514442, 33961781]; KIR2DL2 (BioGRID) [PMID 26186194, 28514442]; KIR3DL1 (IntAct) [PMID 28514442]; KLK7 (IntAct/BioGRID) [PMID 26186194, 28514442, 33961781]; LCN2 (IntAct/BioGRID) [PMID 26186194, 28514442, 33961781]; POF1B (IntAct/BioGRID) [PMID 26186194, 28514442, 33961781]; PPL (IntAct/BioGRID) [PMID 26186194, 28514442, 33961781]; RNASE7 (IntAct/BioGRID) [PMID 26186194, 28514442, 33961781]; S100A7 (BioGRID) [PMID 26186194].
KIR3DS1 interacts with SERPINA12 (IntAct/BioGRID) [PMID 26186194, 28514442, 33961781]; SERPINB2 (IntAct/BioGRID) [PMID 26186194, 28514442]; SERPINB3 (IntAct/BioGRID) [PMID 26186194, 28514442, 33961781]; SERPINB4 (IntAct/BioGRID) [PMID 26186194, 28514442, 33961781]; SERPINB5 (IntAct/BioGRID) [PMID 26186194, 28514442, 33961781]; SERPINB7 (IntAct/BioGRID) [PMID 26186194, 28514442, 33961781]; TGM3 (BioGRID) [PMID 26186194]; TYROBP (HPRD) [PMID 17301953].